# GGACAAG

Organism: Arabidopsis thaliana
Source: miEAA, miRBase Seed family mature

microRNAs (1):
- ath-miR5657
